Organism: Homo sapiens
Source: Enrichr library Rummagene kinases
Set type: gene sets mined from supplementary tables of open-access papers
Resource: https://rummagene.com/

Genes (29):
ABCC9, ADAMTS16, APLP1, ARPC5, CALML5, CALY, COL28A1, CYP1B1, DSG1, DSTN, FANK1, GPRC5B, GUCY2F, H2AP, IFNL1, IFNL2, IFNL3, IL17D, IYD, KIAA1191, NRG4, NXNL2, PAQR5, PPEF1, SCGB2A1,
SCGB2A2, SERPINB10, TDP1, TPBG

Gene list: PMC10243915-uxad037 Suppl Supplementary Table S1B-Table s3b.pdf-472-CDKL3 CDKL3
Study: PMC10243915
